increased protein localization to actin cortical patch
Schizosaccharomyces pombe, PomBase single-locus phenotype annotations

A cell phenotype observed in the vegetative growth phase of the life cycle in which the localization of a protein to actin cortical patches is increased.

Identifier: FYPO:0006081
Synonyms: increased protein localisation to actin cortical patch during vegetative growth; increased protein localization to actin cortical patch during vegetative growth; increased protein localization to actin patch; increased protein localization to F-actin patch
Parent terms: is a abnormal protein localization to actin cortical patch

Genes whose perturbation gives this phenotype (6):
- acp2 (F-actin-capping protein beta subunit acp2): acp2-R12A,Y77A (amino_acid_mutation, Not assayed or wild type, microscopy) PMID:31495586; acp2deltat (partial_amino_acid_deletion, Not assayed or wild type, microscopy) PMID:31495586; acp2delta (deletion, microscopy) PMID:31495586
- cdc12 (cytokinetic formin Cdc12): cdc12delta503 (partial_amino_acid_deletion, Not assayed or wild type, microscopy) PMID:30709916
- gef1 (RhoGEF for Cdc42 (Gef1)): gef1delta (deletion, microscopy) PMID:30709916
- fus1 (formin Fus1): fus1delta (deletion, microscopy) PMID:31495586
- acp1 (F-actin-capping protein alpha subunit): acp1deltat (partial_amino_acid_deletion, Not assayed or wild type, microscopy) PMID:31495586; acp1delta (deletion, microscopy) PMID:31927482
- fim1 (fimbrin): fim1delta (deletion, microscopy) PMID:20705466; fim1delta (deletion, microscopy) PMID:20705471
